Organism: Homo sapiens
Source: miEAA, GO Annotations indirect mature

microRNAs (189):
hsa-let-7b-5p, hsa-miR-1-3p, hsa-miR-100-5p, hsa-miR-103a-3p, hsa-miR-107, hsa-miR-1184, hsa-miR-1205, hsa-miR-1228-3p, hsa-miR-1234-3p, hsa-miR-124-3p, hsa-miR-1244, hsa-miR-1247-3p, hsa-miR-1256, hsa-miR-1260b, hsa-miR-1266-5p, hsa-miR-1273h-5p, hsa-miR-128-3p, hsa-miR-1294, hsa-miR-1324, hsa-miR-1343-5p, hsa-miR-143-5p, hsa-miR-149-3p, hsa-miR-149-5p, hsa-miR-155-5p, hsa-miR-16-5p,
hsa-miR-17-3p, hsa-miR-186-5p, hsa-miR-192-5p, hsa-miR-196a-3p, hsa-miR-210-3p, hsa-miR-216a-5p, hsa-miR-216b-5p, hsa-miR-223-5p, hsa-miR-24-3p, hsa-miR-26b-5p, hsa-miR-296-3p, hsa-miR-3064-5p, hsa-miR-3065-3p, hsa-miR-30b-3p, hsa-miR-30c-1-3p, hsa-miR-30c-2-3p, hsa-miR-30c-5p, hsa-miR-3122, hsa-miR-3126-3p, hsa-miR-3150a-3p, hsa-miR-3158-5p, hsa-miR-3160-3p, hsa-miR-3175, hsa-miR-3182, hsa-miR-3183,
hsa-miR-3190-5p, hsa-miR-320e, hsa-miR-328-3p, hsa-miR-335-5p, hsa-miR-33b-3p, hsa-miR-342-3p, hsa-miR-342-5p, hsa-miR-3613-3p, hsa-miR-3646, hsa-miR-3652, hsa-miR-3659, hsa-miR-3662, hsa-miR-3671, hsa-miR-3689a-3p, hsa-miR-3689b-3p, hsa-miR-3689c, hsa-miR-3689d, hsa-miR-371a-3p, hsa-miR-371b-3p, hsa-miR-375-3p, hsa-miR-376a-2-5p, hsa-miR-376a-5p, hsa-miR-377-5p, hsa-miR-383-3p, hsa-miR-3910,
hsa-miR-3913-5p, hsa-miR-3926, hsa-miR-423-3p, hsa-miR-4284, hsa-miR-4430, hsa-miR-4433a-3p, hsa-miR-4436a, hsa-miR-4476, hsa-miR-4477a, hsa-miR-4477b, hsa-miR-4487, hsa-miR-4490, hsa-miR-4505, hsa-miR-450a-1-3p, hsa-miR-4518, hsa-miR-4524b-3p, hsa-miR-455-3p, hsa-miR-4652-3p, hsa-miR-4658, hsa-miR-4662a-3p, hsa-miR-4667-3p, hsa-miR-4667-5p, hsa-miR-4684-5p, hsa-miR-4687-3p, hsa-miR-4691-5p,
hsa-miR-4700-3p, hsa-miR-4700-5p, hsa-miR-4718, hsa-miR-4723-3p, hsa-miR-4728-5p, hsa-miR-4774-5p, hsa-miR-4778-5p, hsa-miR-4794, hsa-miR-5000-3p, hsa-miR-5000-5p, hsa-miR-510-5p, hsa-miR-512-5p, hsa-miR-515-3p, hsa-miR-516a-3p, hsa-miR-516b-3p, hsa-miR-5193, hsa-miR-519e-3p, hsa-miR-520f-5p, hsa-miR-544a, hsa-miR-548p, hsa-miR-548s, hsa-miR-551b-5p, hsa-miR-5571-5p, hsa-miR-5579-3p, hsa-miR-558,
hsa-miR-5580-5p, hsa-miR-5589-5p, hsa-miR-5693, hsa-miR-570-3p, hsa-miR-574-5p, hsa-miR-5787, hsa-miR-589-3p, hsa-miR-605-3p, hsa-miR-607, hsa-miR-608, hsa-miR-6086, hsa-miR-6134, hsa-miR-627-5p, hsa-miR-6499-3p, hsa-miR-6504-5p, hsa-miR-6513-5p, hsa-miR-6516-5p, hsa-miR-652-3p, hsa-miR-664a-5p, hsa-miR-6749-3p, hsa-miR-6763-5p, hsa-miR-6769b-3p, hsa-miR-6779-5p, hsa-miR-6780a-5p, hsa-miR-6785-5p,
hsa-miR-6787-3p, hsa-miR-6788-5p, hsa-miR-6790-5p, hsa-miR-6791-3p, hsa-miR-6792-3p, hsa-miR-6795-3p, hsa-miR-6799-5p, hsa-miR-6807-5p, hsa-miR-6825-5p, hsa-miR-6828-3p, hsa-miR-6829-3p, hsa-miR-6842-3p, hsa-miR-6849-3p, hsa-miR-6851-5p, hsa-miR-6867-5p, hsa-miR-6870-3p, hsa-miR-6876-5p, hsa-miR-6880-5p, hsa-miR-6883-5p, hsa-miR-6887-3p, hsa-miR-6894-5p, hsa-miR-7106-5p, hsa-miR-7107-5p, hsa-miR-7110-3p, hsa-miR-7111-3p,
hsa-miR-7162-5p, hsa-miR-744-5p, hsa-miR-759, hsa-miR-767-3p, hsa-miR-7847-3p, hsa-miR-7974, hsa-miR-7977, hsa-miR-8065, hsa-miR-8088, hsa-miR-8089, hsa-miR-887-5p, hsa-miR-924, hsa-miR-939-5p, hsa-miR-943

microRNA set: N-acetyltransferase activity (GO:0008080)
